Organism: Canis lupus familiaris
Source: Gene Ontology annotations
Aspect: molecular function
Evidence codes: IBA biological aspect of ancestor; IEA electronic annotation

Genes annotated directly (3):
- DNMT1 (DNA methyltransferase 1): enables, IEA; IBA
- DNMT3A (DNA methyltransferase 3 alpha): enables, IEA; IBA
- DNMT3B (DNA methyltransferase 3 beta): enables, IEA

GO term: DNA (cytosine-5-)-methyltransferase activity
Catalysis of the reaction: a 2'-deoxycytidine in DNA + S-adenosyl-L-methionine = a 5-methyl-2'-deoxycytidine in DNA + H+ + S-adenosyl-L-homocysteine.
Identifier: GO:0003886
Parent terms: is a S-adenosylmethionine-dependent methyltransferase activity; is a DNA-methyltransferase activity
Child terms with annotated genes: DNA (cytosine-5-)-methyltransferase activity, acting on CpG substrates (1)
